Organism: Homo sapiens
Source: Harmonizome dataset GWASdb SNP-Disease Associations (part 2 of 2)
Set type: disease
Association: gene-disease associations by manual GWAS curation
Measurement: genetic association by data aggregation from genome-wide association and other genetic association studies

Genes, continued:
KRT35, ALDH3A1, ARFGEF3, HADHA, MAPKAP1, CEMIP2, RPN2, LIMCH1, CACNA2D3, ASPH, SMARCAD1, TRIO, NIPA1, SEMA3A, TRAPPC9, KRT2, OVCH1, LMX1A, MYOM3, SLC16A7, ARHGAP6, UNC5B, SNED1, RFC2, NPAS2,
KCNIP4, PCCA, ENTPD5, PPP2R2B, DPP8, RAB27B, USP10, LRP6, CYRIA, CCSER1, SCHIP1, STN1, ANKRD46, FRAS1, GABRB1, TMEM132B, HECW1, ZBTB35, TMEM51, LOC100287651, RGS13, IGSF21, VWF, ZFAND2A, TRIM34,
PARVB, SFMBT2, KATNAL2, CXCL13, SNTA1, CLTA, GGT7, ZNF385D, PATJ, RAB40C, ALPK1, SPTLC3, TTC3, LTBP1, NAPB, SIK2, MAL2, SLC35F4, TRIM44, MAP3K7CL, CDKL1, IFT46, SH2D4B, ANKRD6, GRM1,
GREB1, TSPAN9, CSGALNACT1, ARHGAP18, HPGDS, IL18RAP, GLE1, SNAP47, NCOA6, GALNT13, ANKRD16, CDK5RAP1, NUCB2, ZNF551, AVEN, KCTD20, PLSCR2, PXT1, DDX10, PLEK, ZNF597, TRIM5, TCF4, GBE1, KRT81,
FN3K, SPOCK3, CCR5, SERPINA4, CDH8, BTBD10, LOC400958, CRMP1, PROX2, DLEU7, ODF2, KBTBD12, DECR1, ETS2, LYPD6, MDGA2, RAB5A, METTL14, TDO2, NIPSNAP3A, FRY, SAMSN1, CSRNP3, PAX5, RAX,
PGCKA1, MYOM1, BICD2, LOC285889, UCHL1, LRP8, CYP2C9, SKAP1, PSMA5, PCDHB4, MYH16, EMILIN2, WFDC3, FXYD3, ATP1A1, CLVS1, PDLIM1, SELL, CPQ, IKZF2, NECTIN1, KLF7, NEB, AKAP13, CSN1S1,
CT45A6, MYO19, ZNF516, TMEM131L, FLJ45872, UBAP2, MPC2, DELEC1, ATE1, ERI3, ENO3, PLCL1, TMEM201, CHD7, BLOC1S5-TXNDC5, C4orf17, ARHGAP24, PRICKLE1, ZNF804A, PIGU, SLC17A9, ATP6V1H, LINGO2, ANK3, SLC39A10,
TCP11, ASPN, AMPH, PPP6R3, PNPLA7, ZNF610, NPTXR, CDK14, GRHL2, BEND5, STIM1, TNNI3K, ECM2, MYBPH, FOXJ3, IRAK3, LRFN2, CTBP2, GYPC, PJA2, ATP13A4, GRAMD2B, EPB41, CAPN2, POLK,
KIF14, ADAMTS6, TRRAP, RAPGEF4, SVEP1, C2CD2, PDCD6IP, CASZ1, KLHL20, RWDD2B, ARHGAP31, DACH1, ADAMTS5, HSDL1, F5, UBE2R2, MUC16, RORC, ARSJ, SERGEF, FASTKD3, ZDHHC2, TYSND1, ESS2, ARHGAP17,
MMP16, MINPP1, CFAP47, MLLT11, TLL1, VIPR2, KCNIP1, EYA3, GNAT3, GRIA1, MCUB, SIDT1, SYT6, NEDD9, KCTD8, LXN, CREB1, SYNDIG1, CYSTM1, TRPS1, TLE3, ELOC, MUC4, DNAJC3, MYO18B,
CLEC6A, GAS7, RAI14, RAB30, MEGF11, CDH22, NTF3, DHX33, NECAB1, GRID2, SLC9A2, CHST9, IL13RA1, PIP4K2A, GNG12, RNFT2, SOHLH2, TP63, TG, AHSA2P, TMTC2, NDUFA11, DCP1B, PEX13, MPP4,
ZNF697, TRIM10, GUCA1C, PTPRB, EPB41L1, PHLPP1, UBE3B, KLHL25, EYA1, ATG5, MAP2K5, WDR36, DLST, ADARB1, MATN2, KIF4A, NHEG1, F13A1, KDM5B, LAMA3, SULT1E1, AXIN1, ZC3H7A, DACT2, TFAP2D,
SGCD, LAMC1, MBD1, TTC27, PUM1, CPNE8, VPS13B, APBA2, SHPK, MUSK, CRBN, ZFHX3, HTR1E, DPT, RAB3IP, BRCA2, ZPBP, ACTN2, WDR70, MAK, ADAM23, SNX13, MYOM2, TULP1, PLPP4,
PLEKHH1, ENOPH1, ZNF430, HHAT, SLAMF6, KRT33B, C8A, TESK2, ADGRE5, WDR88, STK40, CRYL1, MVK, ALDH18A1, RCVRN, AP4E1, CCDC138, TRIP12, CEP120, FAM135B, INTS3, MYLK, TPM1, AKAP12, ST13,
DRC8, ABCC5, OLFML1, LGI2, FMN2, UNC13B, PXDNL, GRIA4, GABBR2, PRKCB, PLEKHA7, JPH1, LOC100131564, JMJD1C, FER1L6, STXBP1, SHROOM3, ZCCHC24, GNG4, CPLX2, WDR7, CTTNBP2NL, ITGBL1, SMARCB1, FMN1,
RYBP, ADSS2, DTNA, SLC66A1LP, KIAA0319L, DNAH6, EPHX1, PIK3CG, TLR7, SIDT2, ELP1, ZNF827, MKKS, CARD18, MMS22L, IPO11, P2RX4, ACKR3, CNST, SCMH1, MGC27382, CENPP, ZRANB2-DT, GALNT7, ECPAS,
MAPK4, MYOCD, WASF1, KRTAP16-1, CDC40, IRF4, GPR87, TSPAN2, TUBGCP3, KIDINS220, CCN4, MBNL1, CNOT1, ZNF462, POLE3, CAND2, CAST, IDH3B, KBTBD2, VPS41, GLB1, ORC1, SLC1A7, CMTM7, SHANK2,
FCHO2, DR1, COL4A6, RASGEF1C, ATXN1, ENPP1, LRP2, CSNK2A2, SGPP2, SEH1L, LOC400685, RABGAP1L, BBOF1, WDR1, PRODH, AOAH, ADAMTS12, FGD4, HTT, FAM107B, TADA2B, IFI16, RAB31, BCL2A1, MPHOSPH10,
ZNF83, ZNF578, IL4, SAMD4A, GLT1D1, RAP1GAP, UMODL1, SELP, PPP3CA, BMPER, RFWD3, TMEM117, ZMYND11, KMT5B, NDUFS2, CEP128, SMAD3, PHLDB1, PLCD3, PHACTR3, PCSK6, TEAD1, ZFYVE16, ALDH6A1, PNMA5,
PRKAG2, DCTN4, AGPAT5, RBP2, FANCL, HMGCLL1, KCND3, ADGRL2, OSBP2, CEP72, GABRB2, RCAN1, SCG3, XPNPEP1, KCNQ5, FARS2, LRRK1, SLX4IP, SYCE3, TMED5, DYNC2I1, MAF, SPMAP2, DNAH12, GAD2,
QPCTL, ABCC13, MYT1L, HS3ST3B1, MARCHF3, RRBP1, CFI, DOCK11, COL15A1, CACNA1A, RAB36, MRTFB, SEMA3E, LOC152225, BMP1, LMNTD1, MIR9-1HG, FMNL2, NAP1L4, MACC1, LY9, MSRA, RASGRF1, SPSB1, CERT1,
ABRAXAS2, GTF3A, FBLIM1, ARHGAP44, ROS1, GFM1, MTUS2, FARP2, PPP2R5E, MAPT, SLC27A6, LOC100506272, TRIM9, TNNT2, TNIK, EXOSC3, PARD6B, SCRN1, TM7SF3, MPZL1, SMIM3, PLD5, C5orf63, ITGB6, MUC22,
NRCAM, TGFA, MIR4500HG, CEP89, EOGT, POLB, SNTG1, MICAL2, CCDC102B, CCDC18, LDB2, RAB40A, ZFAT, SLC35F3, SPATA17, RAPGEF5, ITIH5, SH3RF1, RYR1, RIMKLB, MAP3K2, ZNF155, CACNB4, CCND3, CCDC171,
SALL4, SIPA1L3, RBM19, TGIF1, OAT, WDR17, SLC25A4, TNFRSF11B, TMEM176A, ACOX3, LAMA5, ITM2B, WRN, MRE11, HGD, ATP8B4, MPP7, ATG7, GLDC, LHFPL2, UNC13A, MYBPC3, GOLGA7, DYNLRB1, CCDC27,
IMMP2L, PLXNC1, SHISA6, ANXA13, TEK, CADM2, CFAP20DC, DNAH17, ADGRE4P, IMPG1, AAA1, CCNE1, AOX2P, BTNL8, SPATC1L, ZNF678, ITGAL, AICDA, SLC67A2, CEP152, MAP3K8, MLLT3, AKNA, UBTD1, COL9A3,
VIT, LTN1, PCSK7, SUN1, DLC1, TFB2M, SAV1, TPST2, PDE6A, ADAMTS7, DNMT3B, LRBA, DST, PARP1, ZNF710, FGF14, NCK2, PQBP1, LY86, RPRD2, MARCHF10, COL21A1, PGAP1, LOC100505776, ST3GAL3,
WNT6, STK10, MAPK10, QRFPR, LOC390877, ITCH, COPZ2, FKBP6, ADAMTS17, CCT2, PTGR1, ZNF423, DNAH14, FUS, CFAP77, KLF12, ACO1, UBE2Z, PTN, ADD3, FAM163A, SLC38A12, CECR3, MYO10, PAPPA2,
YPEL1, PLA2G3, ATP6V0A1, LRPPRC, RAD23B, ST18, F9, DNM2, SOS1, INTS7, POMGNT2, POC1B, PI4K2A, DIP2C, FAM167A-AS1, DOP1B, SLC9A4, GLI3, FHAD1, TANC1, PHF11, CPLX4, ABCC9, TMPRSS11A, ATP2B1,
GINS1, PROSER2, COL6A1, MFSD1, KIF1C, GHRL, PAN3, PCYT1A, NR1D2, CYP4F22, BNIPL, GYG1, ZSCAN4, NPHS1, OR13C5, NIPSNAP3B, MPPED1, CHST8, CALB2, GABRR2, SPTBN1, SEMA5B, PARVA, SEC24D, ZBTB37,
ICE2, LOC729911, ERC2, RERG, ZNF292, PHLDB2, ITGAM, ZCCHC7, CDK5, SLC18A2, LAMB3, CREB3L2, ZNF485, PTGER3, PPP1R12A, ZPBP2, ZBTB40, GSTA4, PRKD1, PLSCR1, ATXN10, GABRA2, CD96, PLEKHA3, GAREM1,
DOCK9, LOC285768, TAGLN3, BAG1, APPBP2, CDH18, RPS6KB2, TSKU, HS6ST3, TGOLN2, LOC100128988, CYP1B1-AS1, MREG, RBBP5, UBR5, BRINP2, MAD2L1, YLPM1, BPIFB4, RRP1B, LOC644554, SORCS3, ZMIZ1, MARCHF4, GPR39,
CAMKMT, MGAT5B, MUTYH, ELOVL7, CHAT, CPA6, CRTC3, SUZ12P1, LOC440600, PRDM6, PART1, AGMO, SDR9C7, FASLG, LRCH1, SEC23A, UCP2, NDUFS4, DAGLB, RBM20, A1CF, MYO1H, CSMD2, ATP13A5, ACTL9,
PLCE1, MYO1D, FSIP1, EPHA8, HELZ, KCNK9, SMC5, KIF6, OBP2A, HPN, GALNT17, CLCA1, PRKAR2B, RPS27L, DISP1, SPEF2, P2RY14, MASP1, NLRP14, HK2, ZNF431, BAZ2B, IFNGR2, TCOF1, H2BC12,
FBXO21, MKLN1, ABHD11, MAP2K3, PKHD1, OR5M11, DIRC1, EZR, KCTD10, PDGFD, CRIM1, ANKRD27, TRHDE, FNDC1, CCDC110, MNAT1, TF, GTPBP1, DDIAS, LOC100507662, SLC8A3, SNX11, LNX1, PTPRE, UTS2B,
RFX2, TJP1, SCN11A, LIPJ, WDFY3, TMEM87A, EMC2, CTTNBP2, CALCR, FANCF, MTF2, ZNF831, STYXL2, CHM, DIO2, AGTPBP1, SYT16, ABITRAM, SLC24A2, HFM1, CTNNAL1, CD80, FREM2, EPB41L4A, SSH1,
HMCN1, MRPS6, SOX6, THBS4, PRIMPOL, NDUFAF5, C1QTNF7, ANO3, C12orf56, PCM1, LOC100505718, CWC27, ANKMY1, LAPTM4B, IRAG2, WFDC13, CRAMP1, MS4A7, XPO5, DGKE, C12orf42, DPYSL2, RERE, ESR2, HSD17B2,
BICDL1, LOC100288974, ANPEP, FLACC1, LOC339862, DCPS, PTGIS, SPATS2L, SLA, ATP12A, PLCB1, CHCHD3, SHTN1, PEBP4, ECT2L, DENND2D, ABI2, ADGRA1, TNR, CBR4, ACADM, NALCN, CTDSPL2, DEPDC1B, SRSF3,
EEF1E1, BRWD1, UBE2L6, TBC1D8, INCENP, RETREG3, TELO2, WNT7A, ATP1A1-AS1, TIMMDC1, ARHGEF38, EBF2, GPR15LG, FAM114A1, EPHA1, CRACD, SULF2, ARAP2, MAPKBP1, AGR2, NOS1AP, CSK, ENDOU, PODN, CIBAR1-DT,
AIMP2, DRC1, MGA, PLEKHS1, NOL10, MTMR2, USP13, NCOA2, ASH1L, SIL1, RASGRF2, MCPH1, SEC31B, LINC03147, NDUFC2-KCTD14, WT1, JPH2, NPFFR2, CUX1, ZFAND4, P3H2, PDZD8, CAMK4, MAP3K14, NREP,
LAMC3, EXOC6, FBXO7, PACRG, SGMS1, SUMF1, ETV1, COG6, DYNC2LI1, CLNK, JAM2, DNAI7, PIK3R1, CNDP2, IFNAR2, HEATR3, FREM3, TPD52L1, MXD4, TRAM2, CD36, SENP6, ELMOD1, ZNF618, AKAP10,
LINC00290, CENPF, CDH4, PTPRR, LOC100506207, SHB, ANKRD26, VASH1, NEIL3, SORCS1, SPATA33, ESYT2, UBP1, LOC388210, UBE2E3, SCIMP, TLE1, ITGB5, GPR19, FLVCR2, LIPG, SMOC2, CNMD, CLEC9A, TRPM7,
SPTLC2, ALOXE3, ALDOB, PCDH15, RPL41, SERINC3, PARP15, PNMA3, THAP5, GREM1, XDH, EPS8, UPF1, COP1, ZNF787, CHD2, DCAF12, LOC285593, RUFY1, KCNMB1, LINC00309, RGS21, USP43, SPATA13, MMD2,
TPRG1, ACTR3C, BANF2, SREBF2, KCNJ5-AS1, ALG6, KCNB2, LSM2, AASDHPPT, HAPLN3, IGSF9, CHPT1, PGD, IHO1, ANKRD33B, PDGFRL, MYL6, CMYA5, LOC285692, TPH2, ITSN2, MYRIP, EXOC1, TFEC, MIPEPP3,
IFT54, SLC10A7, CDH7, STAT3, LOC100506688, AGK, FANCC, ADARB2, DKK2, C1orf94, NEK7, PLA2G4A, NBEA, KDM1B, SLC25A48, COMMD1, SLC2A9, DCBLD1, EBF1, HDAC4, UBE4A, IARS1, PROM1, UNC79, COL5A1,
ARHGEF26-AS1, ART5, PMEPA1, COA1, VTI1A, PRXL2A, ZNF398, RRM2, CBFA2T2, CNDP1, SGK3, TTC17, PINX1, DDR2, KCNT2, GLI2, RIMKLA, SBF2, CNTNAP5, DGUOK, OTOF, MAGEA12, TET2, CDCA2, ZNF148,
GRM8, LONRF2, IMMT, GALNT16, ZNF180, PELI2, TAL1, SNRK, CHTOP, ALPL, NSUN2, NEK6, TANGO6, SHROOM4, DCTN6, MAP1LC3B2, POLA1, ST8SIA3, IRF8, ANKRD55, ITSN1, RGS10, SF3A1, HS3ST4, ARHGEF10,
ANKRD11, SLC36A1, DMXL1, SERPINA9, LOC100506974, ATP11A, C14orf132, ZSWIM9, SPPL2A, CEP164, CLDN11, IL17RA, TASP1, KRT15, ERCC6L2, PPFIBP1, LMBR1, RBPMS, WIPF3, DMRT1, SLC23A2, GMDS, UBE2G2, DENND5B, AGPS,
LOC644717, BICC1, LINC01550, C21orf91-OT1, TMEM45B, SERPINC1, WNT11, MTHFS, PRSS35, WHRN, IFI35, CDIN1, HABP2, LINC03124, SP3, RGS20, FGF9, TBC1D10A, CHRM5, TNRC18, SP2, ANGPT2, ITGA1, IFT80, BFSP2,
PRPF31, MACROH2A2, ARHGAP25, ATG4D, CADM1, SLC25A46, ST3GAL5, ILF3, RPAIN, PLEKHM3, SLC7A1, IQSEC3, ANKFN1, NCAM2, IGDCC4, LIN54, TTLL3, MS4A14, CCND2, FAM185A, EPB41L4B, EML1, LOC100505918, CYFIP1, COL25A1,
NFASC, CTNNBL1, PI4KA, HDX, PROX1-AS1, YIPF1, CHRM3, GPR156, AFG1L, FBN2, FBLN5, SMAP1, CCDC181, TCTN1, ASTE1, TOX, IGF1R, ERICH6B, RAB1A, TNFRSF10B, USP36, RNF181, SERPINA12, RUNDC1, UBAC2,
MED12L, FAM13A, CFAP299, FNDC3B, NIN, OCA2, PEF1, PLA2G5, ETV3, RBM14-RBM4, PLCL2, ADAMTS18, PAMR1, GRM7, ETV6, LOC284294, GABRR1, CCDC162P, BATF, RPTOR, NHLRC2, S100B, GOT1, DZANK1, KIFAP3,
EGFEM1P, KIF25, APBB1IP, CACNA2D1, TAMM41, RELN, HLF, NRP2, GPAM, IL1RAPL2, CLEC2B, KHDRBS2, STRIP2, SLC13A3, FAM219A, LOC100506639, MAP2, ABCG1, PPP3CC, SETD2, IFI6, FAM91A1, RAP1GAP2, ZNF214, ADCY4,
DTNBP1, CARINH, OSBPL10, MYPN, TTC29, IL36R, C10orf71, PAQR5, CACNA1E, SLC40A1, ARHGEF10L, NFAM1, KIRREL1, SLFN13, LOC339593, PHF20L1, FAT2, ASTN1, ARFGEF1, PAPSS1, WWC2, FAM227B, SETX, NOM1, SVBP,
FAT4, PTCHD4, LUM, TFB1M, SBNO1, PDE6H, WDR75, GRIN2A, EDEM1, ENPP6, GXYLT1, LINC00540, MTCL2, LRRC8D, ZNF268, ETV3L, RBM25, GTF2A1L, AMOTL2, PACS2, ELAVL2, MLX, MXI1, ARID5B, ARHGDIB,
LRFN5, UBASH3B, MYBPC1, ENAH, ADAMTS19, PPM1L, SEPTIN11, SHMT1, TSPEAR, SNAP91, MRPL40, DCUN1D1, DLGAP1, ELOVL6, AVL9, CRPPA, CAPN13, EPB41L3, TRAPPC11, FAM238C, PYGL, CALN1, CLLU1, ZSCAN23, HSD52,
GC, KRI1, FBXO38, NLRP13, ANO10, NBAS, NLN, SPMIP2, SSH2, IL17A, ARHGEF12, ERC1, KCNB1, RGS8, TMEM87B, PDZRN4, FAAH, KLF13, CASP5, IL17REL, SCNN1G, PRUNE2, TWSG1, APPL2, COL24A1,
SLC4A4, CCDC122, NKAPP1, SNTG2, SNX25, RFC4, DNAJC1, U2AF1, EVA1A, AKR1B10, SYT2, NUP205, ST7, DRC5, CLCA4, QRICH2, SCAMP1, XKR4, LPAR1, LRRN2, ZNF12, SH3TC2, RIN2, GUCY2EP, MAPRE1,
FTCDNL1, CYP27C1, DPPA4, LIAS, PREP, CA12, STAU2, SLC35D4, RFX7, SLC44A5, SEMA6A, GAL3ST3, SNF8, PID1, AK8, TCF7L1, LOC100506393, LOC349160, CABIN1, PAX6-AS1, MARCO, TBX4, MCOLN2, AKAP7, CSN3,
STAB2, UNQ6494, UMPS, EIF2AK2, LOC283194, PPA2, TMEM220, C8orf44, TEP1, CFAP65, AKR1C6P, FRYL, GFRAL, ACTL6A, NAP1L1, TPH1, VEPH1, MPPED2, DDO, CHDH, WNK2, TOM1, USP6NL, CIT, NYAP2,
DEFB1, MRPL14, SMARCA4, CNTN1, ECM1, PKNOX1, RPGRIP1L, UQCC2, NMNAT3, GIMAP4, PPP1R1C, ZNF708, OSMR, CPSF3, TRA2A, PALD1, NOD2, LOC400794, GLCCI1, CS, BTBD9, MAST2, LMO2, SLC3A1, TOR2A,
NCOA7, FAM168B, VSTM2B, DCUN1D2, C12orf75, CES5A, HIKESHI, FUT9, OTOP1, PACRGL, DEFA4, MTOR, SLC30A6, FRMD6, TLN2, TPK1, CAMSAP2, EMC8, PPP1R14C, FLRT2, CHEK1, TACC2, ADORA2A-AS1, TSPAN13, SRSF12,
GPR137B, HCRTR1, LOC389033, UBLCP1, MEIS2, PAWR, TACC1, DIAPH2, PKD1L1, MAML1, ZBED10P, ELAPOR2, PRAG1, TFAM, RIT2, EIF5B, ZNF300, LOC100132891, STX1B, KATNIP, GTF2E1, COL22A1, CC2D2B, GNAL, GFOD1,
PKNOX2, USP49, MKNK1, C4orf33, SLC22A10, CLIC5, DMXL2, SYTL5, MOB3B, SLC52A3, DERL1, PCMTD1, CAP1, MIR9-2HG, CNNM4, CNGB1, TFDP2, CAB39L, MEOX2, VPS53, IL17RD, FRMD3, LPCAT1, SCN9A, STAU1,
OPA1, AOX1, CLEC1A, ATAT1, LOC440704, FIRRM, ESR1, ATP1B4, ESYT1, RFX8, FAM167A, E2F7, SMG1, KPNA1, RAB12, KRT32, OTUB2, VAC14, LOC100507195, PCGEM1, IL2RB, UNC80, BTBD3, FAM194C, BCLAF1,
GPR65, TBC1D9B, ABI1, ERN2, PIGT, ALS2CL, GTF3C4, JHY, RIPOR2, PACSIN1, KLB, SLA2, KCNH8, ZHX2, CALHM4, RIOK2, NINJ2, PEDS1, VN1R2, ATP10B, CRISPLD2, CIAO2A, MX2, OLFM3, POR,
PXDN, LITAF, RAB6A, KIF1B, MDN1, QKI, KIR3DL1, FCER1G, IPO8, EBF4, ASCC2, CBLN2, ITPRID1, CHI3L2, GPR176, SFTPB, SLC17A1, MRPL47, WRNIP1, MRPL4, UGT2A1, SYT11, KCNJ16, ECHDC3, PSTPIP2,
P2RY1, LIPA, NOS1, EPHA6, CUTC, CCDC170, MB, ZGPAT, C1orf87, ZC3H12C, LOC283299, LOC286114, ZFP41, QSER1, SRD5A1, PMP2, GLRX, METTL21A, SIRT1, GFRA1, LINC00310, CD38, PKP4, CCR6, SLC20A1,
PLXDC2, JAKMIP2, ZFYVE9, CDYL, MBNL2, OAS2, ERCC5, DIPK2A, NRP1, TSLP, LINC00536, RPS6KA4, EGF, PPM1A, NEURL1B, LINC00474, KDM5C, RCL1, ENTPD1, GPR180, VMP1, COL16A1, FSD1L, GLB1L3, HADH,
CEP162, IL1R1, ASNS, NEO1, CNEP1R1, PHYHIPL, PREX1, MRO, AIFM2, DCLK2, PXDC1, CPXM2, SMYD4, DNAI4, JAG1, FLJ46010, COL17A1, ATP2C1, IMPG2, CDSN, TIA1, AGBL2, BMP5, CPED1, NEK10,
PRDM1, AFF1, TNFRSF8, ZIK1, LOC100507616, MYOF, BBX, GNRHR, EHBP1, LOC388882, MET, SCNN1B, LOC643623, LINC00114, SMC3, FDCSP, MTG1, FGF1, ADAM29, CHD9, RIMBP2, CD163L1, WWTR1, RALGAPA1, SIX4,
CEP295, NID1, CFAP57, MIR99AHG, PADI3, LOC100506178, CYP2J2, EXOC4, RFX3, MTMR3, ULK3, CTPS2, ACTR3, DTNB, LINC01121, RAB27A, FBN1, LMOD1, LOC100506457, COMMD8, HGSNAT, DISC1, GARNL3, LGALSL, ADAMTS20,
PLEKHA5, UPF2, SMOX, WDR59, FAR2, SNN, FAM3D, DGKG, ZNF668, RASA3, RASGRP3, OR51E1, MTCL1, CCDC3, KCND2

Gene set: glucose metabolism disease
Link: http://jjwanglab.org/gwasdb/gwasdb2/gwasdb2/go_trait/DOID:4194
